Organism: Mus musculus
Source: Gene Ontology annotations
Aspect: biological process
Evidence codes: IDA direct assay; IEA electronic annotation; IMP mutant phenotype; ISO sequence orthology; ISS sequence or structural similarity; TAS traceable author statement

Genes annotated directly (25):
- Tlr2 (toll-like receptor 2): involved in, IDA PMID:15356140
- Sting1 (stimulator of interferon response cGAMP interactor 1): involved in, IMP PMID:19433799; IMP PMID:19776740; ISS; IEA; 1 more
- Hmgb1 (high mobility group box 1): involved in, IMP PMID:19890330; IEA
- Arrdc4 (arrestin domain containing 4): acts upstream of or within, ISO | involved in, IEA; ISO
- Tbk1 (TANK-binding kinase 1): acts upstream of or within, IMP (positively regulates interferon-beta production) PMID:15661922; ISO PMID:31390091 | involved in, IEA; ISO
- Ticam1 (TIR domain containing adaptor molecule 1): acts upstream of or within, IMP (positively regulates interferon-beta production) PMID:12855817; IMP (positively regulates interferon-beta production) PMID:12872135
- Mavs (mitochondrial antiviral signaling protein): acts upstream of or within, IMP PMID:31390091 | involved in, ISS; IEA; ISO
- Pbld1 (phenazine biosynthesis-like protein domain containing 1): involved in, IMP PMID:39362857
- Tlr4 (toll-like receptor 4): acts upstream of or within, IMP (positively regulates interferon-beta production) PMID:15661922 | involved in, IDA PMID:15356140
- Trim65 (tripartite motif-containing 65): acts upstream of or within, IMP PMID:28031478; ISO | involved in, IEA; ISO
- Rigi (RNA sensor RIG-I): acts upstream of or within, ISO PMID:31390091 | involved in, IMP PMID:17942531; ISS; IEA; ISO
- Irf3 (interferon regulatory factor 3): acts upstream of or within, ISO PMID:31390091 | involved in, TAS PMID:16979567; IMP PMID:18562536; IEA
- Ifnar1 (interferon (alpha and beta) receptor 1): involved in, IMP PMID:24598055
- Irf7 (interferon regulatory factor 7): involved in, TAS PMID:16979567; IEA; ISO
- Ptpn22 (protein tyrosine phosphatase, non-receptor type 22 (lymphoid)): involved in, IMP (occurs in bone marrow macrophage) PMID:23871208
- Zbtb20 (zinc finger and BTB domain containing 20): involved in, IDA PMID:23776228; IMP PMID:23776228
- Hsp90aa1 (heat shock protein 90, alpha (cytosolic), class A member 1): involved in, ISS; IEA
- Traf3ip3 (TRAF3 interacting protein 3): acts upstream of or within, IMP PMID:31390091
- Pbld2 (phenazine biosynthesis-like protein domain containing 2): involved in, ISS
- Tlr9 (toll-like receptor 9): involved in, IDA PMID:15356140; ISS; IEA; ISO
- Hmgb2 (high mobility group box 2): involved in, IMP PMID:19890330; IEA
- Trim56 (tripartite motif-containing 56): involved in, IMP PMID:21074459
- Tradd (TNFRSF1A-associated via death domain): acts upstream of or within, ISO PMID:31390091
- Ptpn11 (protein tyrosine phosphatase, non-receptor type 11): involved in, IMP (occurs in macrophage; part of cellular response to lipopolysaccharide) PMID:17954568
- Tlr3 (toll-like receptor 3): involved in, IDA PMID:15356140; ISS; IEA; ISO; 1 more

Genes annotated directly: involved in, ISS; ISO (4):
Ddx3x, Dhx9, Polr3g, Rnf135

Genes annotated directly: involved in, ISS; IEA; ISO (10):
Irf1, Tlr7, Polr3c, Polr3b, Tlr8, Polr3f, Tomm70a, Isg15, Polr3d, Ifih1

Genes annotated directly: involved in, IEA; ISO (5):
- Dhx35 (DEAH-box helicase 35)
- Irf5 (interferon regulatory factor 5)
- Oas2 (2'-5' oligoadenylate synthetase 2)
- Oas3 (2'-5' oligoadenylate synthetase 3)
- Riok3 (RIO kinase 3)

Genes annotated directly: involved in, ISO (8):
Oas1d, Oas1a, Zc3hav1, Polr3a, Oas1c, Oas1f, Oas1h, Oas1e

GO term: positive regulation of interferon-beta production
Any process that activates or increases the frequency, rate, or extent of interferon-beta production.
Identifier: GO:0032728
Synonyms: positive regulation of IFN-beta production; up regulation of interferon-beta production; up-regulation of interferon-beta production; upregulation of interferon-beta production
Parent terms: is a positive regulation of type I interferon production; is a regulation of interferon-beta production
Regulates: positively regulates interferon-beta production
